chromatin organization
Bos taurus, Gene Ontology annotations

The assembly or remodeling of chromatin composed of DNA complexed with histones, other associated proteins, and sometimes RNA.

Identifier: GO:0006325
Synonyms: chromatin organisation; establishment of chromatin architecture; establishment or maintenance of chromatin architecture
Parent terms: is a cellular component organization
Child terms with annotated genes: nucleosome assembly (87); DNA replication-dependent chromatin assembly (9); chromatin remodeling (484); CENP-A containing chromatin assembly (10); sperm DNA condensation (13); heterochromatin organization (97); chromatin looping (2); DNA replication-dependent chromatin disassembly (2); chromosomal DNA methylation maintenance following DNA replication (3); nucleolar chromatin organization (6)
Aspect: biological process
Further genes annotated only to more specific terms: 475
Evidence codes: IBA biological aspect of ancestor; IEA electronic annotation; ISS sequence or structural similarity

Genes annotated directly (5):
- PWWP3A (PWWP domain containing 3A, DNA repair factor): involved in, ISS; IBA
- DHX9 (DExH-box helicase 9): involved in, IEA; ISS
- CABIN1 (calcineurin binding protein 1): involved in, IEA; IBA
- BANF1 (barrier to autointegration nuclear assembly factor 1): involved in, ISS
- LRWD1 (leucine rich repeats and WD repeat domain containing 1): involved in, IBA; IEA

Genes annotated directly: involved in, IEA (72):
ASF1A ASF1B BRD9 CBX2 CBX4 CTR9 CXXC1 DEK DNAJC2 EHMT1 ERCC6 HAT1 HDAC1 HDAC11 HELLS HIRA HIRIP3 HMGN5 HTATSF1 INO80 KMT2E L3MBTL2 LOC112445002 LOC785568 MBTD1
MDC1 MLLT3 MORF4L1 MORF4L2 MOS MSL3 NCAPG2 NFKBIZ NPM2 PADI4 PARP10 PCGF2 PCNA PHF13 PHIP PTMA PWP1 RAD17 RAG2 RELA RHNO1 RNF169 RNF8 RSF1 SGF29
SIRT1 SMARCA5 SPIN1 SPIN2 STK38 SUZ12 TAF3 TAF7 TDRD3 TONSL TOP2A TOPBP1 TP53BP1 TRIM24 USP36 UVSSA YEATS4 ZCWPW1 ZCWPW2 ZMYND11 ZMYND8 ZNF618

Genes annotated directly: involved in, IBA (36):
GATAD1 EPC2 UBN2 HMGN3 HMGN2 G3N0F3 F1MJU1 G5E6E8 RAD54L2 CDAN1 TRIM28 E1BC56 DNTTIP1 ING4 LOC132346797 ING3 G3MWH4 H2AC12 HMGN1 G3N2A3 LOC523458 P62808 H2BC12 ING2 ING1
HMGN4 H2BK1 UBN1 G3N080 SUBH2BV LOC100301024 A0A3Q1LT45 H2BC15 FAM50A F1MXH9 H2BC26
